# ZNF727 (zinc finger protein 727)

Organism: Homo sapiens
Source: ChEA3 tissue library, urinary
Content: genes co-expressed with the factor in samples of this tissue

Co-expressed genes (300):
ANTXRLP1, AC130709.1, RP11-369J21.13, ZBTB32, AF011889.5, TBC1D26, PFN1P4, RP11-236F9.2, ENPP7P1, LGALS9DP, FAM90A12, SIGLEC22P, TRGV1, HCG27, CTD-2285G11.1, AC016582.2, CTD-2313N18.7, RP11-382B18.5, PPP1R2P1, RP11-403I13.9, RP11-697N18.3, RP4-614O4.11, PFN1P3, RP11-505K9.4, RP11-402G3.5,
PKD1L3, DEFB109D, MRPL35P3, SPTLC1P1, RP11-508N22.9, BMS1P7, OR52H2P, RP5-937E21.8, BMS1P21, FAM238A, PGBD4P3, TPTE2P5, TRGV2, PRSS51, H3P4, AC005779.2, RP11-17M15.2, RP11-885B4.2, PARP4P3, RP11-407P15.1, MIPEPP3, FAM187B2P, IDSP1, RP11-402G3.3, XX-FW81066F1.2,
RP11-77K12.5, SRP54-AS1, RP11-403P17.5, KDM8, PHF24, CTC-295J13.3, AP002884.2, RP11-193F5.4, CTXN2, RP11-301M17.1, AC090958.5, CEP164P1, RP11-343C2.9, RP11-23J9.7, RP11-903H12.5, PFN1P8, UBXN8, RP11-58C22.1, RP11-123K3.4, RP11-586K12.13, RP13-33H18.1, RP11-73B2.6, RP4-777O23.3, AC007272.3, RP11-84A14.6,
HMGN2P28, RP11-474N8.9, RNASE4, RP11-303G3.6, CCDC192, RPL23AP53, TAS2R12P, AC131097.4, RP11-295P9.13, PIK3R6, ENPP7P4, STRIP1, ZNF705A, OR2A1, ACYP2, OR52V1P, AC018804.6, ADAM20P1, AC243587.1, HMGN2P5, RP11-848G14.2, SMURF2P1, RP3-465N24.5, PFN1P6, SUGT1P1,
GLUD1P2, OR5BK1P, GPR79P, GOLGA8M, CTD-2666L21.1, AC055876.1, TRGV3, HSFY2, RP11-506K19.1, ZNF705EP, NFATC3, DEFB109B, VPS11, WASHC2FP, RFPL1, RP11-119D9.4, C14orf180, RP11-266K4.1, RP1-302G2.5, SPDYE18, SIGLEC16, RPL23AP51, RP11-157L3.6, RPL23AP34, RP11-756A22.7,
RNASE3, OR5AH1P, YTHDF3, AC023908.1, RP11-763B22.3, AC213203.1, MBL1P, CYP2G1P, TEX12, CHRM1, POM121L9P, RPS21P4, RP11-1223D19.2, TSTD3P, PTCHD3P1, CR848007.2, PGA5, TRIOBP, TEX21P, RP11-98L12.2, CCL27, LMO7DN, RP11-403F21.4, SYNJ2BP-COX16, REP15,
RP11-69H7.2, RP11-404P21.9, MRPS31P4, MISFA, LA16C-306E5.2, RP11-795F19.5, ZBTB45P1, RP11-605P22.1, BMS1P4, RP11-244K5.6, RP11-23J9.6, FAM86FP, PPP1R2, OR7E47P, XXBAC-BPG181B23.6, RP11-81A22.5, GLUD1P3, RP11-574K11.31, RP11-12A20.11, HCG22, RP11-727A23.1, GS1-259H13.13, ANOS2P, RPS10P2, OR2C3,
ANG, ADAM21, BLID, RPS3AP34, CCDC196, LINC00674, RP11-472I20.5, RP11-340E6.1, GCSHP3, KNOP1P1, RNASE2, TPTE2P3, AGAP10P, AC004381.8, TRBV27, GLUD1P6, AC092835.2, ULK4P2, RP11-50E11.2, RP11-495P10.10, BTNL10P, IGKJ2, RRN3P2, RPS4XP16, RP11-727A23.8,
AC144568.4, ST7, AC010547.9, INHCAP, RSU1P3, TDH, BMS1P12, ANKRD62P1, RP11-15H20.8, CCDC180, HMGN2P27, ARSLP1, RP5-875O13.6, AGAP13P, BTG1P1, GJA9, RP11-353N4.5, HEATR4, DEFB109A, CYP4F25P, FAM86HP, ZFP90, RP11-55J15.2, AC027682.1, RP3-511B24.5,
OR6E1P, ALX3, NR2E3, MBL3P, C6orf47, RP11-231C14.6, RP11-274B21.13, CC2D2B, SERGEF, TRIM26BP, ESRRAP2, RP11-134G8.6, RP11-1221G12.2, RP11-100G15.10, RPSAP41, RAB40AL, OR3A3, RP11-134E15.1, RP11-119F19.4, RP11-262H14.11, IFITM4P, RPL23AP1, SPAAR, TSSK1B, C3orf86P,
MICE, RP11-100G15.12, PARGP1, RP11-497H16.7, KRTAP5-11, ABHD16A, NKAPP1, RP11-96L14.7, NPPA, EEF1DP2, AC002429.5, RP1-37E16.12, RP11-458D21.5, OR51K1P, RP11-27I1.4, RP11-146B14.1, GPR146, GBGT1, SHISA6, KCNK4, CH17-13I23.3, PDPK2P, ACOT6, NINJ2, FMO2,
RP11-529I21.2, EEF1DP7, KRTAP5-2, RP11-206L10.8, RP1-172H20.4, IGHE, PSPC1P1, RP11-403I13.4, TRAJ54, MYOT, RP5-1173I20.1, RP13-210D15.4, ATE1OSP, NUP210P3, GHRL, AP003419.11, AC007875.2, HLA-J, SEC16B, FAM90A2P, HMGB1P35, OR7E12P, RP11-453E17.3, RP11-104G3.2, ORAI3
